gamma-tubulin complex localization
Mus musculus, Gene Ontology annotations

Any process in which a gamma-tubulin complex is transported to, or maintained in, a specific location.

Identifier: GO:0033566
Synonyms: establishment and maintenance of gamma-tubulin complex localization; gamma-tubulin complex localisation
Parent terms: is a protein-containing complex localization
Aspect: biological process
Evidence codes: IEA electronic annotation; ISO sequence orthology; ISS sequence or structural similarity

Genes annotated directly (3):
- Mzt1 (mitotic spindle organizing protein 1): involved in, IEA; ISS; ISO
- Zfp365 (zinc finger protein 365): acts upstream of or within, ISO PMID:16617106
- Cep72 (centrosomal protein 72): involved in, ISS; IEA; ISO
